cell-matrix adhesion
Candida tropicalis MYA-3404, Gene Ontology annotations

The binding of a cell to the extracellular matrix via adhesion molecules.

Identifier: GO:0007160
Parent terms: is a cell-substrate adhesion
Aspect: biological process
Evidence codes: IEA electronic annotation

Genes annotated directly (3):
- TDH3 (glyceraldehyde-3-phosphate dehydrogenase (phosphorylating)): acts upstream of or within, IEA
- MNT1 (alpha-1,2-mannosyltransferase KTR1): acts upstream of or within, IEA
- MNT2 (alpha-1,2-mannosyltransferase KRE2): acts upstream of or within, IEA
